# cellular response to acid chemical (GO:0071229)

Organism: Caenorhabditis elegans
Source: WormEnrichr library GO Biological Process GeneRIF Predicted zscore
Set type: genes predicted for the term from their co-expression with genes already linked to it

Genes (200):
lgc-50, dmsr-1, cdka-1, twk-17, rpy-1, flp-9, abts-3, F20D6.8, gbb-1, dkf-2, mec-18, F21D12.3, C03H5.6, gcy-28, T07F12.4, ZC443.4, kvs-3, aat-5, mec-10, F10E7.9, pde-6, kin-2, lec-3, nep-11, unc-36,
eat-4, snt-7, nlp-13, hif-1, pde-1, sipa-1, lgc-39, lron-6, saeg-1, VM106R.1, clh-2, gbb-2, dmsr-8, gar-2, ilcr-1, cpna-5, daf-37, scd-2, DH11.5, kvs-1, F43C9.2, apt-9, mgl-2, lite-1, tmc-1,
ida-1, amt-3, gpcp-1, kcc-2, dlk-1, unc-104, npr-29, flp-19, unc-2, marc-5, mpz-1, F54G2.1, ncr-1, jnk-1, glb-24, tmem-132, ZC581.9, gcy-18, dop-5, madd-4, glc-3, lim-9, unc-25, ncx-4, H11E01.3,
glt-4, tyra-3, unc-13, npr-27, pgal-1, unc-103, rskn-2, T06G6.3, lron-4, frpr-2, F57C7.4, mec-9, nssp-70, unc-79, qui-1, gcy-32, rimb-1, shl-1, pdf-1, pll-1, W05F2.7, camt-1, lgc-58, xbx-9, nlp-99,
npr-16, frm-8, K05F1.6, T12A7.2, snet-1, tent-5, frpr-5, lgc-56, tax-6, glb-20, C26D10.6, nca-2, sbt-1, unc-77, T28D6.5, cab-1, srsy-2, aldo-1, gpr-158, ceh-18, flp-14, gar-1, plc-1, npr-18, pdfr-1,
R13H7.2, unc-10, dop-2, flp-1, pitp-1, rab-3, mtd-1, exp-2, T27A10.2, kcnl-3, arcp-1, ckr-2, tag-180, nlp-14, drn-1, nrsn-1, tbc-8, ncs-2, mfsd-6, kcnl-1, gem-1, frpr-9, ZK721.3, rbf-1, K02F2.5,
lron-5, prhg-1, slo-2, trk-1, unc-9, glr-5, unc-80, npr-28, cal-4, C34B4.3, seb-3, nep-2, npr-2, tom-1, egl-8, nrx-1, tpa-1, cha-1, deg-3, nlp-21, mca-3, unc-58, snt-4, nep-21, egl-21,
pde-4, dgk-5, K09E4.4, unc-18, unc-46, lev-10, mec-7, pept-3, kin-1, flp-12, F25E5.16, F32B5.7, twk-43, F20A1.4, cest-26, pghm-1, aexr-3, mec-1, daf-7, shk-1, npr-10, unc-41, unc-14, klp-4, acy-2
